Organism: Homo sapiens
Source: ChEA3 tissue library, pancreas
Content: genes co-expressed with the factor in samples of this tissue

Co-expressed genes (299):
RP11-415I12.2, FLRT3, BMP10, RPS3AP42, PROKR1, COL25A1, NDUFB11P1, ZNF560, SYTL5, UNC93A, PGAM1P9, FSHR, ACTC1, CGA, FZD5, NTS, MYL3, ARL5B, FAT3, KCNH5, GJA1, OTX2, ADAMTS9, RSPO2, OR5P1P,
PRSS35, LRRN4, OR5E1P, LIN28A, TET1, CCDC141, GLDC, TRIM71, LIN28B, TLN2, TUBB3, CDH6, SLC2A3, ZNF286A, GDF6, MICOS10P4, ZFP42, IGF2BP1, NMRK2, CDH2, CSRP2, DIPK2A, CHSY3, GPR161, PRTG,
CNTN6, H3C12, MYL7, BMP2, HAPLN1, SERPINH1, ATP2B1, CPN1, CTD-2265D6.2, PLEKHA8, COL4A6, SPHKAP, NCAPD2P1, MSANTD3-TMEFF1, PLA2G12B, DPYSL3, FZD8, EGFLAM, TRAV37, JAG1, PLSCR5, SPTBN1, NR6A1, PRICKLE1, PCMTD1P2,
VCY, VCY1B, PABPC4L, AL121578.5, H3C8, TBL1XR1, ARHGAP42, YPEL4, GUCY1A2, TRIM24, ADGRL3, LRP2, RELN, H3C15, H3C14, H1-5, ADGRF2P, H3C13, N4BP2, CCND2, MEST, BAMBI, ENAH, RAD1P2, SKIL,
PCDH10, UNC13C, CAVIN4, ACVR2B, DCAF12L2, AMOT, FBN2, RP11-106E7.1, RP11-643A5.1, H3C6, SGO1P1, SELENOP, FBN3, TEX101, GRIP1, SALL4, ZNF48, HIC2, S1PR3, AC012078.2, DBN1, IDH1, HYCC1, H2AC13, RP11-366M4.19,
SOX4, F2, SP8, ENC1, RP11-235G24.2, H2BC10, HMGB1P38, CCNJ, OR5P3, KDM5B, TLE1, CRLS1, AKR1D1, ADAM19, FRAS1, LAPTM4B, NUAK1, PTN, MAGED4B, H3C7, CRHBP, SLIT3, CNTNAP4, PITX2, H2AC7,
TEAD2, PAPSS1, MTTP, CNN2, FRMD6, CALU, PCDHB5, SNX6P1, NAALAD2, TTC6, RPL17P19, AK4, LDHB, H2AC12, FLRT2, FREM2, PANK1, SULT1C3, CLEC2A, RP11-508N12.3, RP11-524C21.1, CYP4X1, MYH10, ZNF124, ANKRD1,
SLC7A7, FREM1, PROM1, LRIG3, NIPAL1, DUSP21, ADAMTS19, IPO5P1, EPHA6, BTN1A1, VCAN, LAMA1, GDF7, TMEM98, APAF1, KIF26B, ZNF730, RSPRY1, USP53, TMEM88, DNMT3A, IGDCC4, RNASEH1P1, PXDN, SEC13,
ATP11C, SPTAN1, DSC3, FN1, RP11-344G13.2, COL26A1, ADAM3B, RP11-277I20.3, C19orf67, DPY19L3, RP11-275A14.1, TRBV30, WEE1, PPP3CA, RCN2, CXADR, DCPH1, TYRO3, CNN3, LAMB1, THSD7B, RPP40P2, HAS2, PTPN5, TBL1Y,
POMK, B3GALT1, TMEM144, ENO1P2, H2BC13, DCHS1, PTPRG, APELA, P3H1, MAGED2, TGIF2, UBE2V1P3, AC003989.4, CYP2C56P, PCDHB2, H4C11, SMARCAD1, PGM2L1, C5, CBS, PHACTR2, OR4K8P, ADAMTS20, TSPAN6, RP11-430H12.2,
CBX5, CBX2, H3C2, SLN, SOX11, CEMIP2, PAWR, ST6GALNAC3, SLC2A14, MASP1, OR4K7P, ZNF850, ZNF74, TMEM35A, RPA2P1, TTN, GASK1B, SNX19P1, KCNS3, RP11-427E4.1, XXBAC-BPG299F13.15, DSC2, ADD3, RP11-62G11.1, BIN1,
SNCAIP, SCN9A, LRP6, PRDM6, NPPB, OR52W1, PCDHA12, SRY, PLS3, ST6GAL2, ALPK2, LUM, RP11-805L22.1, MYH4, MACROH2A2, HTR1E, KDELR3, TUBB2B, TYRP1, NUDT4, PCDHGB4, IRGQ, ZNF443, LRRC1

Transcription factor: TBX20 (T-box transcription factor 20)
